Gene set: 253J
Species: Homo sapiens
Database: Enrichr library DepMap CRISPR GeneDependency CellLines 2023
Set type: genes whose CRISPR knockout reduces the fitness of a cancer cell line
Resource: https://depmap.org/

Genes (380):
SGO2, PIAS4, TDP2, RIC8A, MRE11, COP1, C3orf38, ZFAND5, HEATR3, VEZT, OR2L5, VPS45, RHOA, PDS5A, SRC, RNF181, KIF2C, TEDC1, DET1, PNKP, CCNF, WDR73, PRPF39, PSME3, TRMT61A,
PINX1, LRRC37A2, CDH2, RRAGC, CEP55, MDC1, EHMT2, RAB42, DLST, DRAP1, EXOC8, VPS16, CHTF8, IFITM2, CDK6, MKRN1, ANKRD49, RTRAF, PARN, CCDC137, SLC39A10, TMEM167A, TEN1, COMMD3, H2BC3,
ARHGEF5, EGLN1, MT1G, PPP2R2A, ADAT3, COIL, TPRKB, POLR1G, ZWILCH, C1D, RASA4, RAB6A, TEAD1, CHTF18, TIPARP, GPR137, EPSTI1, KPNA2, TNPO1, CAD, CENPF, ILK, H4C5, HSD17B12, SPATA31A7,
SLC33A1, TRNAU1AP, TWF1, PPM1G, PPY, ATF7, GAB1, UBE2S, C18ORF21, ARF6, PGM5, DIDO1, ENO1, TFAP4, PTBP1, DLD, DDX31, EIF5AL1, SDHB, TAF13, OR10A4, AHCYL1, RABL2A, S100A11, GZMH,
TMSB10, TSC22D2, PDCL, F3, HSF1, PFAS, HMGN1, BRAP, HIKESHI, PGM3, NDE1, GET1, SRRM2, LLPH, HNRNPA1, DPH1, SMS, DNLZ, MDM4, VPS29, KRTAP10-9, ADNP, PAXIP1, CMTR2, ITGAV,
PAN2, OR2B2, MGAT1, PKN2, EIF4H, SLC35G3, CPAP, STT3B, PRKAR1A, MMACHC, C9orf78, DDA1, VPS8, YEATS2, H2AC7, ARL10, GLRX3, BRAT1, UTP14A, FAAP24, CCDC106, VPS26A, TUBE1, PALB2, PAK2,
HNF1B, MAEA, TKT, SPTSSA, RAD51B, GNL1, CIP2A, SDHAF2, PRKCI, H3-4, IMMT, TAF1D, VEZF1, NFE2L2, ATXN10, SGCE, WDR26, CACNB3, NCOA4, PIN4, MTHFD1, ARMC5, NACA2, PTP4A1, ZMYND8,
TRIP12, HROB, DSCC1, RGP1, USP18, SLC25A5, DNAJC19, SEPHS1, TUBB4B, CAND1, XRCC2, ITGB5, PDCD6IP, IMPDH2, TMT1A, CWC25, PXN, DPM1, NUP35, PRB2, SHC1, PIK3CA, ATMIN, SDHA, WASHC2C,
CNTNAP3, RICTOR, RPP25L, KNTC1, BRD7, STX4, PAX8, VTCN1, POT1, TRIM28, SPAG5, AQP7, PRDM10, FPGS, ALG10B, CCDC93, INTS14, STRIP1, OST4, LIAS, DYNC1LI2, LCE1B, ASH2L, CASC3, PARD3,
CLDN6, ARHGEF7, TIPRL, UBE2H, MED24, HAPSTR1, ADAT2, PPME1, GPC2, TNS3, NHLH2, DOLPP1, WASHC4, HEATR6, RPIA, VPS52, IST1, RHOC, RAB10, DPM2, ABHD17A, KATNB1, PPP6R3, MT2A, TAF4,
GOLGA6D, TGFBRAP1, RNF168, SEPHS2, CENPP, MINDY2, PPP6C, H2AC8, CAMLG, MED23, GMNN, ADSS2, ADRM1, DCPS, DNAJA1, UBR5, TUBD1, KLHDC8A, NR2C2AP, TLN1, NPEPPS, MXRA7, THOC6, ZC3H3, DAXX,
TRMT6, AIFM1, BRCA1, WWTR1, PDE6G, HSPA14, LPAR1, HADHA, TMEM97, TTC14, SAMD4B, EFR3A, PTK2, LRRC37B, GANAB, SLX9, ACD, WDR89, EPC1, CNOT11, RAB35, FKBP1A, ADH5, EEFSEC, HCFC1R1,
ZFC3H1, PDK2, CDS2, PDCD5, AQP12B, POM121, SNAP29, SP1, VCL, PPM1D, CCND2, RANBP1, XPR1, CSK, SEPSECS, CPNE7, DPY30, LENG8, MBTD1, LCN10, HUS1, TMX2, VTI1B, COASY, OR51I2,
RFFL, INHBE, IER3IP1, KIF18B, UXS1, MEMO1, PARD6B, LIPT1, HCN2, CTC1, ORC3, DCTN1, UFC1, SOCS5, PDPR, GET4, GCN1, CUL2, MICOS10, LGALS9B, FRG2C, IFNA17, SAP130, POU2F1, SLC6A6,
CCNT1, BAP1, NCKAP1, AKIRIN1, CIRSR, CIAO2A, ATRN, USP32, SLC31A1, TEKT4, KMT2D, DOLK, TSEN34, CEP85, UBIAD1, ZNF593, MED10, RAB7A, IPO5, MARK2, DLG5, MLX, FERMT2, ARTN, WASHC5,
PDCL3, PPP2R5C, GUCA2A, ASNS, MDM2
